Organism: Homo sapiens
Source: Enrichr library GWAS Catalog 2025
Set type: genes mapped to variants associated with a trait
Resource: https://www.ebi.ac.uk/gwas

Genes (10):
- ADCYAP1 (adenylate cyclase activating polypeptide 1)
- C1QL2 (complement C1q like 2)
- CERS4 (ceramide synthase 4)
- DNM3 (dynamin 3)
- MAT2B (methionine adenosyltransferase 2 non-catalytic beta subunit)
- NEUROD6 (neuronal differentiation 6)
- NR2F2 (nuclear receptor subfamily 2 group F member 2)
- PCDH7 (protocadherin 7)
- SLC26A9 (solute carrier family 26 member 9)
- ZNF516 (zinc finger protein 516)

Set: VERY LONG-CHAIN SATURATED FATTY ACID LEVELS (FATTY ACID 22:0)
